# histone H3R17 arginine deiminase activity

Organism: Mus musculus
Source: Gene Ontology annotations
Aspect: molecular function
Evidence codes: IEA electronic annotation; ISO sequence orthology

Catalysis of the reaction: H2O + histone H3 L-arginyl (position 17)= histone H3 L-citrullyl (position 17) + NH4+, resulting in histone H3 citrullination at position 17.

Genes annotated directly (1):
- Padi4 (peptidyl arginine deiminase, type IV): enables, IEA; ISO

Identifier: GO:0140797
Synonyms: H3-R17 citrullination; histone H3-R17 arginine deiminase activity; histone-arginine deiminase activity (H3-R17 specific)
Parent terms: is a histone H3 arginine deiminase activity
